# MYCN-18555785-MESC-mouse

Organism: Mus musculus (genes given as human orthologs)
Source: Harmonizome dataset ChEA Transcription Factor Binding Site Profiles
Set type: transcription factor binding site profile
Association: gene-transcription factor binding site profile associations from low-throughput or high-throughput transcription factor functional studies
Measurement: association by data aggregation

Genes (2189):
CYC1, ORC6, HIBADH, IPO7, YRDC, CCDC137, SH2B3, RRAGB, HMG20A, CTNNA3, MRPL51, KLHL7, DCAKD, SUMO2, YWHAE, XXYLT1, HSF1, NHLRC2, MANEAL, STIL, CUL3, RNPEPL1, RELL2, HAT1, LRRC42,
SPPL2B, DLG1, TRPM7, DNAJA3, DTX4, KIF20A, SGO2, DSTYK, MGAT1, PLEKHA1, ZFYVE16, TXNDC11, MACROH2A1, ACRBP, RPS16, TMEM169, ELF1, MEPCE, CHEK2, CITED2, MACO1, HERPUD1, PRKAB1, AP1G2, CPE,
HDGF, MATR3, NASP, MAPT, RAD51AP1, ZNF277, RERG, HEATR3, OGA, NDUFAF5, RPS6KA6, SMIM19, DENND5B, SLC44A1, FOXH1, UCKL1, TRAPPC10, BTG2, KAT5, TMEM234, ZSWIM5, CHMP5, CACNG3, SAP30, PIK3C3,
ARPC5L, ENTREP3, RDX, CNST, EDRF1, UBE2N, SPOP, OGDHL, THAP11, COX5A, STIM2, ZNF585A, VCF1, ZBTB44, DHRS13, MBD2, TAPT1, ZFAND3, UBA1, EIF2S3, SMIM15, PLEKHG3, RBM4B, CRY1, EIF4G2,
MIX23, NTAN1, EIF5A, ESPL1, INTS12, TRA2B, RPS11, XPO5, CDKL3, FOXA3, SSR4, P4HA2, NUPR1, CCNY, CCT3, RNF149, SYT5, ATP6V1G2, MOB4, PENK, SORL1, DBI, FAF1, GRN, VRK3,
UBAC2, MIPEP, PARP12, ARF6, UBXN8, UQCRH, TET2, CLYBL, CYB5B, HSPE1, AP2A2, HOXC13, RTN4R, ABHD1, NUP62, UBL7, SAV1, LSM1, COIL, C10orf88, CTDP1, CDV3, FMNL3, HNRNPC, AMPD2,
CMTM4, SNN, RBBP6, MACROD1, HNRNPU, TNFAIP3, UBE2I, CCNE1, TCP11, STMN1, USP12, GCN1, NID2, MLEC, CFAP300, NAA38, PBRM1, UBR5, POLR2B, RAD23B, OSBPL8, SLC17A9, RPAP1, CFAP68, MFSD11,
SKA3, PER2, GPBP1, ZFP64, MTSS1, DNAJC2, SNRNP48, MAP2K4, ZNF496, MRPL13, NAT9, UBN2, PIGW, SRSF2, PES1, MCM3AP, MAGI1, HELZ, CCT6A, SCAMP5, FAM91A1, GTF2A1, CRTC1, FKBP5, FRA10AC1,
ODF2, UBE2S, ING5, RGL2, PNPLA6, ZNF189, NCOA4, AFG2A, HMGB2, LAP3, PCMT1, ATG4B, OXR1, NFKBIL1, MPHOSPH10, TMED2, IFT20, NRBF2, ARRB2, UBQLN4, LDHB, IKBIP, ZNF451, BCAP29, POLR3B,
CDPF1, SLC19A1, ALAD, MAOA, TRIP6, SLC33A1, PSMC1, MED17, PARP3, PXYLP1, C1orf35, MLLT1, XPOT, IPPK, VPS26B, ANKS1A, XPC, IFT140, RABGAP1, RNFT2, FIZ1, SLC12A8, KHK, NDUFAF7, CCNF,
CRELD1, CCNI, GFPT1, SLC66A1, LIG1, DNAJB9, YARS1, RFX1, ELOVL4, SRSF1, KMT2A, LSM2, GOLGA2, ANO6, CCDC47, MRPL30, MRPS9, PLEKHF2, ILK, ADH5, SEMA6A, BTAF1, MRPL52, C11orf58, DTYMK,
KIF15, FXR1, ZBED4, NMNAT1, CHCHD4, MAP3K1, NSUN3, DUT, CWF19L2, C8orf82, MAP3K4, PRPF3, SGSM2, GPR176, SNTB2, TTC4, MRPS16, RNF115, PIMREG, UBA52, MYCL, ZC3H13, RICTOR, DDX27, RNF166,
AGAP3, LAMTOR1, CDK12, PRADC1, ZNF76, ACTR2, DAAM1, INPP5K, TUBGCP5, LIG3, ADSS2, PIGP, CLPP, ZNF382, COMMD10, ZFC3H1, POLR2I, TLE6, SMC3, UBFD1, PRDX2, SCAF11, FBXL18, SNAI3, GTF2IRD2,
UBXN2A, TTC14, BANP, ALG6, PCNP, GABARAP, PTPRG, CEP83, CPXM1, BRD1, WDHD1, SP4, KLF16, H2BC6, RNF17, PDS5A, PIM1, NRF1, GTF2F2, ZMAT5, MAN1B1, RUVBL2, DNAJC11, SEMA4G, EPRS1,
NOC4L, ARL6IP1, IP6K1, BRAP, RPL41, ACAD11, SLC25A26, TRAPPC1, SUN2, AMACR, HORMAD1, TOP6BL, HNRNPLL, RAB8B, EIF5A2, RRM1, MARK2, MAP2K5, COMMD9, UBTD1, ZWILCH, NF2, B3GNT1, PHB2, UBXN6,
NAA30, NPPB, SHC1, CDK9, CAMK2G, ZFP90, HAUS8, GADD45G, RNF167, SUMO3, SRD5A3, TPD52L2, PPP1R15A, PIP4P1, SEC11A, PGM2L1, KAT6A, VDAC1, CDT1, UBTD2, TSLIG2, ZPBP2, PISD, EPOP, CETN3,
GPR19, CRY2, EIF3A, EIF3B, POLR1E, NEURL1, GDAP2, MAPKAPK5, LYPLA1, KDM1A, FOXJ3, TMX1, TM9SF3, CCDC126, YBX1, NCAPD2, MKRN1, RIDA, SLC49A4, NR2C2AP, CIPC, DISP3, SLC25A39, CDKN2AIP, C22orf23,
CLBA1, TBP, GLI2, TMEM43, MID1IP1, GOLIM4, CORO2B, LMLN, PPP1R12A, CLASP1, SLF2, COMMD5, SUPV3L1, CREBL2, SPTBN1, LOC101929327, NFAT5, TAS1R1, TAF8, EP300, RAB33B, FNBP4, MKS1, MAX, ABCG1,
ETAA1, BORA, MGAT2, PFDN5, HBP1, P2RY2, IDUA, MPDU1, TPR, SAP18, STXBP4, ZNF48, SURF1, KPNA1, ISG20L2, CCNB1, ZNF319, CYP51A1, CDIN1, UCHL5, ARHGDIA, SRRM1, CYB561A3, POP1, MVD,
TSEN34, PHF8, ATL1, COX18, GRPEL2, PRIM2, NPEPPS, QTRT1, NUPR2, KPNA3, NCAPD3, WDR53, HSD17B11, ADAR, RYBP, ATXN2, UGP2, GPN3, PTPN1, ALDH3A2, MSL1, DDX31, EME1, ARPC4, THOP1,
PCNA, PRPF31, ARL6, KCTD20, AP4M1, SUMF1, AZIN1, RPTOR, NCAN, NSD1, DNA2, MATCAP2, ENTR1, SUZ12, PKM, WTAP, TTC21B, SURF6, HSP90AA1, C11orf24, ANXA7, GIN1, PPCS, C11orf65, MFAP3,
CAPRIN2, PALS1, NCDN, TAF9, HAUS1, WDFY1, TFRC, NAPA, FNDC3B, WASHC4, HYOU1, MBOAT7, UGT8, MCM3, TEF, CNNM1, PSMB3, ALKBH5, SNAPC5, BZW1, SLC16A1, TEPSIN, CDC123, NOTCH1, GLUD1,
ZZZ3, ESYT2, ECHDC1, NCKAP5L, UBE2D2, ZC3H14, FLCN, SASS6, INTS3, POP7, RPAP2, MXD3, LCORL, RND2, TOMM20, ENO1, FBLN1, ZNF280D, TNFAIP1, TNK2, SNX17, GLS2, APOA1, HPS6, RBKS,
LRRC40, SFSWAP, CRAT, UNC45A, PITHD1, KLF9, PMS2, TSLIG3A, C5orf22, CYB5R2, MYBBP1A, OSTM1, DNTTIP2, MAT2B, ATPAF2, NDUFB2, SOS1, CNR1, ENDOV, EIF4A2, SLC30A1, LMF1, RFNG, MBTPS1, CHERP,
IFT25, ZNF207, GNB1, DCAF11, RAB12, SP1, DYNLL1, ZDHHC12, ATP5MC1, ACOT13, ATP7A, TBK1, AHI1, GCLM, SLC25A32, SRRT, INTS15, DCP1A, PER1, ARHGEF17, GOSR2, ZNF274, LRSAM1, PXK, ZDHHC16,
SENP3, STAG3, TM9SF2, CNOT2, SLC10A7, UBC, CNIH4, IST1, CCNJ, RUSC2, TIGD5, POLR3A, PIH1D2, NPAT, SAFB2, ALG5, PGAM1, ZFR2, NIP7, MYCN, UBE2B, ADIPOR1, ZNF148, EMC4, MED21,
ANKMY2, BAG6, METAP1, OSGEP, ZMYM6, ABCA3, HERC2, SERP1, PARD6B, PDE4A, SCAP, SMC1A, ENTPD4, DDX49, SRGAP2, FCHSD2, YPEL1, SYNJ2, COX15, GAN, LIMS1, MORC3, UTP3, CEP76, DPAGT1,
CD2AP, MSI2, SLC25A3, SENP5, XRCC5, PCED1A, PRPF38A, RBMXL2, PDE8A, CRYZ, MAP2K6, RAD1, HDHD2, STK40, GNPNAT1, CLN3, GTPBP6, ZBTB12, XTBD1, TUFM, ZNF771, SAE1, ATRIP, MACROD2, GDPD1,
HLTF, ERO1B, ZFP3, MRPL1, PSTK, ANKRD11, VAPA, KHDRBS1, EMC10, INSR, GADD45GIP1, SCAND1, CALM1, DDIT3, RWDD1, MBOAT2, LSM14A, NUDT9, MTFR1, TAF15, CIAO2B, RAB1A, ADRM1, E2F7, PURB,
EID1, ACAA2, NUCLEOLIN, RAB3IL1, SCRIB, DARS2, C1orf159, ROM1, PITPNB, NSL1, NUCKS1, FKBP3, SNAI1, LRRC1, PPA1, NCOA1, C12orf60, MRM2, YIF1A, CENPP, PHF5A, CCNG1, PRUNE1, MAPK7, SPAST,
RRP9, ALDH6A1, TBCK, DHX33, NAPG, BAG4, HMOX1, PECR, GOLGA1, SLX4IP, FTH1, C20orf96, PTPRS, TECPR2, CSDE1, ZMYND19, INTS6, CFAP210, OCIAD1, FABP3, CDK8, NEK11, ANAPC7, SOCS5, OGG1,
PPIF, RAB30, TNPO3, GMPPB, PGD, PARP11, PHACTR4, KIF18B, TRIM2, COG4, XBP1, TOMM7, TDRD1, FAM162A, GTPBP4, METTL21A, EXOC8, PTP4A1, RAD18, PSMG1, DHX29, DERL3, NAE1, SRSF3, TTC19,
ZBTB9, GFM2, PGGHG, EIF2B3, TMEM65, TGIF2, CIART, FHIP2A, PARP2, ZDHHC3, NEK4, HAGH, USP42, C19orf67, DUS1L, METTL3, PHAF1, ENO3, ZFR, NSF, CENPQ, REXO2, NSD3, HRAS, CCDC14,
GGPS1, ACAP3, WIPF1, SLC35B1, ERO1A, NEGR1, PPIG, UBB, RGP1, COPG1, RPS20, MRPS18A, ELL, ZNRF2, PNRC2, RPL38, SLC9D1, MORF4L2, USO1, ULK2, IFRD1, ADPRS, DLL4, B4GALT4, TBCB,
PCK2, PBX3, TMEM41B, HFM1, ATL3, PIGV, CTBP2, GTF3C4, TUBD1, NIPSNAP3A, HAUS2, G6PC3, AIRIM, FKBP6, AZI2, NUP133, GTF3C2, ITGB3BP, RNF121, MSANTD3, HPS5, FBXO36, MRE11, LYRM4, METTL13,
COG8, ZNF143, CLPTM1L, DENR, TMCO1, C8orf33, NPHP4, GLRX5, UBE3B, NUP58, IMP4, MRPS27, MT3, PCNX4, VMP1, TRMO, DRC9, JAM2, EZH2, G3BP2, TMEM203, TSN, SPATS2, ZFP62, GTF2H3,
STAM2, APPL1, CBL, ABCC10, ZNF706, SEC61B, DSN1, GMCL1, CLOCK, XPNPEP1, EIF3D, SESN1, CHRNA7, TMEM266, ZDHHC23, ZC3H11A, MANF, POLE, EHMT2, TAF5, ALDH1A2, SCD5, HNRNPDL, CDC42EP3, CNPPD1,
JMJD6, DYRK3, PCNT, RNF13, XKR5, DERL2, THAP2, FAM3C, ELK4, MRPL18, TXNDC17, HDAC3, ARID4B, BRPF1, MDH1B, NUP50, PA2G4, UBL4A, LRRC8D, LEFTY1, PRDX4, ODAD4, ATP5F1D, PAXIP1, FBXO45,
NFS1, DNAAF10, NECTIN1, ZNFX1, PYCR1, SLC39A13, C21orf91, SPRED1, SH2B2, MEF2A, MLF2, DGAT2, GPS1, NT5DC3, CHST12, HCFC1, NFE2L2, CCT8, MAPK9, CEP68, FBXL9P, C12orf57, MED22, ASTE1, RFXANK,
TMEM179B, RAF1, MLLT11, BUD31, TUBA1B, ANP32E, SMAD3, NOL8, SLC30A7, NOP2, APIP, PSMA7, TBL2, SMG8, GABPB2, RFC5, RPL3, FAAP20, TDP2, LFNG, RAB5A, LIF, CHUK, NAA60, WAPL,
AP1G1, PAICS, TANC1, SIAH1, FAM117B, FBXW2, DOHH, PRKAR2A, ATP6V1A, SERBP1, IFT38, DDB1, IVNS1ABP, NSUN2, CNPY2, FDX2, CCDC171, ZNF365, C5orf15, SMG1, CNOT9, PLIN3, TBC1D1, SLC38A12, ZNF518A,
DHPS, MRPS18B, NDUFAF1, NKAIN2, B3GNT7, CCDC59, MTMR4, CHMP7, AKAP9, ZBTB26, RARG, TMEM42, IRS2, KIAA0319L, TP53BP2, DGKZ, RASGEF1C, FAM32A, ATXN7L1, CXorf38, SWT1, PRKACA, TTC21A, WWP2, MAP3K10,
EPM2AIP1, MCOLN1, PPP1R7, TDRD3, ACAD10, DDX3X, CBX5, MTBP, SYF2, SERTAD2, EFHD2, CDC20, GPR180, ABCA1, SNX5, NDUFB5, JRK, CMC2, GNPTAB, AMT, CDK19, SMAD7, RBM19, DDX42, PPP1R15B,
MYCBP, RANBP9, ZKSCAN2, PFN4, NUP210, TBCC, MUM1, CENPL, MOCS2, GLG1, HERC4, ARHGEF7, FKTN, GLRX3, LOC102288414, AP2M1, PFN1, HILPDA, SNAPC4, RALGDS, ODAD3, RPL14, RIOX2, IMPDH2, VMAC,
BRCA2, SOCS3, ENC1, SLC20A1, TTPAL, EXT2, FKBP2, NCKAP1, FTSJ3, DPH1, UBALD2, SLC27A3, CARM1, PDAP1, CEP95, FOXM1, SUGP2, CCNA2, EEF2K, METTL6, KANSL1, GZF1, MCTS2, PREPL, SRM,
RPL35A, CCDC88A, NDUFAF3, PPIL4, UTP4, EHD1, ZDHHC21, SKIL, SLC39A6, WDR59, NMRAL1, P3H4, ATP6V1H, POU2F1, MFAP3L, DESI1, EDEM2, PATL1, TAX1BP3, PARK7, SLC25A16, POLG2, KIAA1143, RNMT, AMDHD2,
CHAF1B, ERCC6, AP4B1, FOXO1, POLR3E, PATZ1, SERF2, MRPL44, PPM1L, KEAP1, ADK, SACK1G, GCLC, P4HB, ITPR1, LIAS, RAB8A, MTMR12, DNAJC1, TIMM8A, FOSL2, CBFA2T2, MANEA, PLEKHG4, TERT,
SECISBP2, ZFP41, LSM8, H2AZ1, IRAK1BP1, TMEM107, KCTD9, SLC25A1, C9orf78, PSMC5, BTG3, NDUFS7, KBTBD8, BPTF, CHORDC1, B4GALNT4, HINFP, ERGIC3, MFSD2B, COQ9, FAT1, MRM3, USP1, SNX18, PIGG,
UBE2Q1, PTMA, HNRNPH3, RBL1, WIPI2, MCM4, BLOC1S3, SLC26A2, ABCD3, CFAP74, MRPS5, RAD17, FOXP4, ADAM17, MIGA2, GANAB, KCTD5, VCPKMT, CHMP2A, SDF4, ATP11A, JUNB, MGME1, FASTKD4, FYN,
RPA2, OSER1, EPHB3, RYR2, GNL2, FEN1, KRAS, HIF1A, NOP16, TCL1A, MYO9B, SIL1, MAST1, LRRC59, STAM, NDUFAB1, TRAPPC5, ZBTB6, TXLNA, TIMM10, CDIPT, FGFRL1, ATG5, MBTD1, TRIM23,
GBA2, VPS54, RPLP2, NPTN, TRAF7, ODC1, ERLIN1, MYL4, KIN, DDX28, SMARCA4, ENKUR, CENPU, MRPL41, ANKLE2, GLRX2, KIT, NPR1, ZBTB25, TRPC4AP, ASXL2, SYPL2, MBD6, CLTC, SMG5,
CLK2, TBL1X, SPTAN1, MATCAP1, PITRM1, SGO1, UCHL3, GGA3, RIC1, RPL9, LSM7, DAP, DHX35, SLC75A1, BTBD10, RHOT1, NOTCH2, BAP1, FUT8, WDR6, ASB7, ORC2, PSMA2, YES1, HMGCR,
ALG13, CHAC1, DCAF17, EIF4G1, VAC14, ZFP36L2, ACOX1, PGP, POLR2D, BBC3, LDB1, TAOK1, POT1, PCGF6, PALS2, USP6NL, QTRT2, LRRC8A, TAMALIN, CLNS1A, ADISSP, RNF4, AURKAIP1, ATAD1, WDR27,
HDLBP, MRPL12, CDK16, ABCF3, TIMM44, LRRC14, ELOVL6, IPO13, FTL, MRPL21, HNRNPUL2, EIF2S1, STARD6, RPF2, CEP85, NAA15, SNAI2, SELENOK, NUDCD2, IGSF9, IGHMBP2, EIF2B1, PRR11, ZNF2, NTPCR,
TFB1M, CNOT3, CAMKMT, TTC34, SOCS2, ERG28, ZNF655, DROSHA, FBXO30, NRROS, ETFA, CCNL2, DLGAP4, TBC1D17, RFC1, LAMTOR2, CHLSN, RBM4, G3BP1, GGNBP2, ZZEF1, FIP1L1, RARS2, SMURF2, ADNP,
NKIRAS1, NUP214, BIRC5, ALDH18A1, SLC25A40, GTF3C3, PIK3R2, FASTKD2, NDUFA7, APEX1, EXOSC8, CYB561, MSH2, TRIM26, FARSA, SPAG5, THOC1, IQCK, PSAT1, SAP25, STK31, SOCS4, UBE2E3, KNTC1, DPP8,
RELA, COPE, ASS1, TUBGCP4, SLC16A13, HIP1, ATF7, TRIP12, RRM2, SART3, VPS36, NCK1, TCEA2, HERPUD2, FADS2, STX16, KLHDC4, PTBP1, MTCH2, ERCC8, PAM, CYP39A1, SLC7A5, GIPC1, C1orf174,
ARL6IP6, PIM3, TP53INP1, ARGLU1, DCUN1D5, C16orf90, AGBL5, IFNAR1, SETD1A, KHDC4, ST13, TMEM132A, CFDP1, NOA1, SPRING1, FERRY3, SPRED2, DIAPH1, PPP4C, IFT54, ZNF202, SELENOT, TAF12, ABCC1, FAM76B,
CHTF8, USPL1, TIA1, GGNBP1, MRPL16, MAP2K7, TRIM59, HSPA14, PTCD2, BSG, RASAL2, BRD8, GNAO1, CLINT1, NEIL2, SRPRB, AVPI1, TPP2, TMEM167A, CAMLG, ZBED3, NUP188, CKAP4, SEC31B, SLC15A4,
EIF1AD, KLHL12, SCAF4, EXOSC4, NR1D1, SUDS3, REEP3, GGCT, TOMM34, LRP6, CATSPER2, NCEH1, UBL3, FGD4, TRAM1, NFXL1, MROH8, KCNMA1, DYNC2I2, SLC2A6, MTDH, AP3M1, NDOR1, COX20, SWI5,
NOP10, ARID4A, RASSF1, SIVA1, ROMO1, ACOT7, LSG1, HNRNPK, CC2D1A, RTF2, B3GALNT2, RO60, DPP9, ELP1, LENG8, STX12, TACC1, FBXL5, SNRPG, PELP1, ARL2, PPIA, BOLL, PTDSS2, HS6ST1,
QRICH1, ENAH, HDAC2, IGFBP2, PHKB, PPP6R1, EIF4H, SUSD6, CDH1, RNF24, OPA3, RAC1, ZDHHC5, MRPL43, PLD3, AKAP19, GTF2H1, PIP4P2, TMEM230, STT3A, LAMC1, DEDD, PRPF6, PLSCR3, HARS2,
PHLDA3, SVIL, FN1, POU3F1, MOB1B, ABHD10, NUTF2, NUP93, GNAZ, TRMT61A, IRF9, GPC2, MCPH1, MRPL45, SPATA1, FNDC3A, ANP32B, PABPC1, SRSF10, MAF1, REV3L, AMFR, RAB7A, YIPF3, DYRK1B,
LZIC, MRPL9, BRAT1, RALY, DOT1L, TRIR, TBCEL, TMEM167B, SC5D, CIZ1, SDC4, ERH, CDC42BPB, FTO, PHLDA1, SLC31A2, PITPNC1, RBM48, NIPSNAP1, FOXRED2, ARRDC1, IPO8, CCNE2, DCAF13, RNF130,
CLCN3, XRCC4, GSKIP, MLXIP, TSC1, AARS1, IER5L, MAPK1, TRIM25, APBB3, WWP1, WDR4, LETM1, CENPM, MTRFR, ZNF777, PAPOLA, RPGRIP1L, MTOR, PPM1G, SLX1B, DEF6, STAT3, SYPL1, PIDD1,
AURKA, USP4, MAP1LC3B, KSR1, TMEM198, BCL7C, CTBS, CTCF, METTL2A, ZNF524, SNRPA1, CEP57, C14orf39, RNF139, TOM1L1, ZNF296, SASH1, SYNRG, HS2ST1, CAPZA2, BNIP1, TLK1, GINS2, PNPLA7, LYST,
MTHFSD, LRRC8B, KLHDC10, RAP1GDS1, NMT2, SMC4, EIF5, CDC73, ATF1, SLC1A4, ATP5MG, GALNT11, POM121, MAP7, TEX22, RRAGC, PCBP1, TMA16, MITD1, INHBE, ENOPH1, PSMD5, GABRA5, TRAPPC13, VPS33B,
GEN1, COA8, SLC17A5, PRDX5, POGLUT1, RBBP4, SLC35E1, DPYSL2, NOL11, SLTM, AKAP8L, TTLL12, RIOK2, FAM216A, DNAJC16, NCOR1, AGAP1, NOC3L, DNAJB1, PPP1R10, TOMM40, SLBP, MLLT10, PUS1, UBE2C,
RIBC1, DBP, RNF32, TBC1D10B, AMMECR1L, APBB2, PCDHGA1, MYH10, ELP2, CAMK2D, USP10, CSTF2, CSTF1, INTS2, ZNF704, RCC2, MARS1, NARF, COA5, ECE2, PPP4R3B, CISD1, LDHA, MIMS1, GTF3C6,
PDXK, ABCF1, TMEM44, CFAP184, RCBTB1, RABGGTB, CCDC18, KIF2A, UBE2Q2, RECQL4, TTC13, DNAAF19, DNAJB11, TMEM97, SRRM2, ESYT1, MTF2, UBE3A, ANKRA2, ANKRD12, MRPL20, VWA2, SARAF, RPA1, NFATC2,
GID4, C6orf62, MMS19, CIAPIN1, BOLA2, CCDC134, PURA, STX4, TSLIG1, SLC25A27, PHOSPHO1, CDC14B, ST3GAL1, NCOA5, XPNPEP3, SLIRP, RANBP2, IDI1, KBTBD12, ADGRV1, CCPG1, JAK2, MBD1, CIB1, BTBD9,
PHF12, TATDN2, ATPSCKMT, SSRP1, CYFIP1, PLA2G6, PPIL3, BOD1L1, SMNDC1, FAM149B1, OGT, RHPN2, LRRC57, WIPF2, NDUFA13, SHLD2, SMARCAD1, LNPK, SOD1, SLC25A28, SEC61A1, ACO2, DDAH1, ORAI1, CDK7,
NSA2, UFSP2, SMAP1, C6orf89, MCM8, ARL3, MXD4, REV1, OXNAD1, ANKRD37, TFPT, VDAC2, WDR70, RBM8A, SH3BP5L, DMAC2, UBA5, TXNDC9, PINX1, SNX8, CLK4, HSPA9, MRPL49, MTRR, USP28,
DDX5, MRPL47, TSSK6, WAC, TBC1D24, ESRRA, PTCD3, RPL13A, BCAT2, NCBP2, PARG, SOX2, RPS29, ABHD4, RPS21, TXNRD1, PHF7, AHCYL2, RING1, CALM2, GPBP1L1, COQ4, TOPORS, LRBA, VPS52,
TRIAP1, NDUFB11, MRPL32, MRPS2, CBR4, CIP2A, S100PBP, MCFD2, EIF4A1, MAP4K3, RPS4X, ACP5, ABCB4, CARMIL1, KBTBD4, TCF15, SUPT3H, POLR2A, TMUB1, CFAP52, APBA1, SLC12A9, ME2, GPD1L, IRF2BPL,
ATF2, JMY, ZNF750, TIMM9, RPL19, DDX6, SAT1, RABL3, CCDC124, LEMD3, GK5, HES1, CKS2, SPIN1, B4GALT1, PPM1H, EID2, ACSL1, CDIP1, KDSR, DAXX, TOP2A, POLDIP2, RAB21, ERI3,
TCF25, HNRNPUL1, TMEM131L, POLA2, SLC7A6OS, ZNF213, TXNRD2, DDX20, PDLIM1, LARP1B, RCOR2, TWNK, MAPK1IP1L, ATP5MK, TBC1D7, TRMT2A, CCNC, ANKRD17, HOGA1, NR2F6, RNF126, RAB10, BAK1, GLS, ORMDL3,
USP16, ATRNL1, SPESP1, SRP19, FBXO8, TOR1AIP2, SND1, MEF2D, ECT2, ARHGEF39, FBL, TIMM23, THUMPD3, HARS1, ISCU, LIPE, MAT2A, FBXO22, NUDCD3, LRRC41, PARP1, LMNB1, CIRSR, DPY19L4, PLXNB1,
PPP2CB, RIF1, MTNAP1, PIH1D1, GNL3L, KATNBL1, ITPRID2, YY1, UBE2D3, OSGIN2, PSME3, MAFG, LRRC2, ASPSCR1, SEPHS2, RGL1, ARPC2, CNOT4, LNPEP, ESF1, CCDC88C, HSPBAP1, PSME4, STAG1, USE1,
RPS28, H3-3A, FIGNL1, SYNCRIP, TYMS, LRRFIP1, CMAS, MZT1, DAZAP1, WIPI1, RTL6, ZCCHC7, VPS18, GOSR1, SMCR8, SEC24C, ITPR3, SLC7A7, TCP1, NANOG, GRK4, AGPAT5, BRD4, ATP6V0D1, XRN2,
MRNIP, KBTBD3, METTL4, BTBD1, THEM4, NEK2, RPP38, SGTA, LSM3, ALG1, RHBDD3, TMC6, DLC1, NNT, LRRC58, CDC42SE1, ADD1, TBC1D2, PSMC2, TIPE1, AIG1, KDM3A, RAB24, MTG1, IFT80,
JAGN1, BRME1, JCAD, MMAA, SET, RXRB, PREP, SLX9, NOPCHAP1, UHRF2, CERS5, TOP1, DR1, XKR8, C2orf42, RNF20, ISCA1, RAN, TADA3, STK16, PSEN1, ZNF768, SGTB, GYS1, ZBTB40,
DYNLT2B, ZBTB37, ZNF286A, AP5S1, PSPH, PDHB, SLC30A6, SLC35E3, BRD9, MARF1, ALYREF, GNPAT, ZFP57, RBBP8, RNF185, GPT2, FDX1, GDPGP1, WNT9A, PUM2, U2AF1, LARGE1, MNT, AHRR, TAF5L,
KMT5C, ARID1A, SSR1, HNRNPM, BCKDHA, ZC3H8, LEMD2, ALDH7A1, DMAC2L, MAP3K9, KLF15, DDX39B, DICER1, KDM4C, EIF3K, STK10, HACL2, ANAPC10, PLEKHA3, DIMT1, ZBTB49, GJC1, WDR77, GLOD4, ATXN3,
MSH6, AKIP1, CD2BP2, U2SURP, LRIG3, SENP1, CACYBP, PRKCSH, BRWD1, MCMBP, CTNND1, POLH, MGLL, PTGES2, AP5Z1, PLEKHJ1, RAB5IF, LSM11, PHYH, OSBPL1A, FAM133B, GPAM, KCMF1, DHX9, ZBTB1,
CDK13, CHSY1, DPH7, E2F1, NDUFS1, TBC1D25, USP15, NANOS1, NOL7, EPS15L1, ATP6V1D, MED26, PSMB4, SMYD4, CCAR1, XPO6, ENTPD6, NCAPH2, XPO4, NPM1, SBNO1, SLC25A13, AKAP12, HHEX, SS18,
PHF21A, TSACC, GABPB1, OTUB1, RNF145, WFS1, BRD3, RPS26, TBC1D22A, ADPRH, RIC8A, ATP7B, CALM3, METAP2, PSPC1, ANKRD24, GUK1, NUDT3, CRKL, YLPM1, FBXO5, SMARCD1, EIF1B, PRSS50, ARPC1A,
NUF2, DPH5, SRFBP1, NME3, DEPDC1B, EZR, DHRS1, ARK2N, TPX2, MTERF3, PICALM, DEAF1, PPP4R3A, RAD51C

Study: PMID:18555785
